Organism: Drosophila melanogaster
Source: Gene Ontology annotations
Aspect: molecular function
Evidence codes: EXP inferred from experiment; IEA electronic annotation; ISS sequence or structural similarity

Genes annotated directly (2):
- Mtpalpha (Mitochondrial trifunctional protein alpha subunit): enables, IEA; ISS
- scu (scully): enables, EXP PMID:12917011; IEA

GO term: (3S)-3-hydroxyacyl-CoA dehydrogenase (NAD+) activity
Catalysis of the reaction: a (3S)-3-hydroxyacyl-CoA + NAD+ = a 3-oxoacyl-CoA + NADH + H+.
Identifier: GO:0003857
Parent terms: is a oxidoreductase activity, acting on the CH-OH group of donors, NAD or NADP as acceptor
Child terms with annotated genes: long-chain (3S)-3-hydroxyacyl-CoA dehydrogenase (NAD+) activity (1)
